Organism: Danio rerio
Source: Alliance of Genome Resources disease annotations
Evidence codes: IEA electronic annotation

Associated genes (1):
- gys2 (glycogen synthase 2): implicated via orthology, IEA based on GYS2 (Hsa)

Disease: liver glycogen storage disease
A glycogen storage disease that has material basis in homozygous or compound heterozygous mutation in the GYS2 gene which encodes glycogen synthase-2, on chromosome 12p12.
Identifier: DOID:0061271
Synonyms: glycogen storage disease 0, liver; GLYCOGEN STORAGE DISORDER DUE TO HEPATIC GLYCOGEN SYNTHASE DEFICIENCY; GSD 0a; GSD0A; GYS2-RELATED CONDITION; hypoglycemia with deficiency of glycogen synthetase in the liver
Parent terms: is a autosomal recessive disease; is a glycogen storage disease; is a liver disease
